Phenotype: Glucose intolerance
Species: Homo sapiens
Database: Human Phenotype Ontology gene annotations
Description: Glucose intolerance (GI) can be defined as dysglycemia that comprises both prediabetes and diabetes. It includes the conditions of impaired fasting glucose (IFG) and impaired glucose tolerance (IGT) and diabetes mellitus (DM).
Identifier: HP:0001952
Parent terms: is a Abnormal glucose homeostasis
Child terms with annotated genes: Diabetes mellitus (393); Impaired glucose tolerance (37)
Further genes annotated only to more specific terms: 356

Genes with this phenotype in their diseases (51):
- ABCC8 (ATP binding cassette subfamily C member 8): MODY (ORPHA:552, frequent)
- AIP (AHR interacting HSP90 co-chaperone): ACTH-secreting pituitary adenoma (OMIM:219090)
- ALAS2 (5'-aminolevulinate synthase 2): X-linked sideroblastic anemia (ORPHA:75563, occasional)
- APOA5 (apolipoprotein A5): hypertriglyceridemia 1 (OMIM:145750)
- APPL1 (adaptor protein, phosphotyrosine interacting with PH domain and leucine zipper 1): MODY (ORPHA:552, frequent)
- ARMC5 (armadillo repeat containing 5): Cushing syndrome due to bilateral macronodular adrenocortical disease (ORPHA:189427, frequent)
- ATM (ATM serine/threonine kinase): ataxia telangiectasia (OMIM:208900)
- BLK (BLK proto-oncogene, Src family tyrosine kinase): MODY (ORPHA:552, frequent)
- BMP2 (bone morphogenetic protein 2): hemochromatosis type 1 (OMIM:235200)
- CAV1 (caveolin 1): partial lipodystrophy, congenital cataracts, and neurodegeneration syndrome (OMIM:606721)
- CEL (carboxyl ester lipase): MODY (ORPHA:552, frequent)
- CLCNKB (chloride voltage-gated channel Kb): Gitelman syndrome (ORPHA:358, occasional)
- ELN (elastin): Williams-Beuren syndrome (OMIM:194050)
- ESR1 (estrogen receptor 1): Estrogen resistance syndrome (ORPHA:785, frequent); estrogen resistance syndrome (OMIM:615363)
- GCK (glucokinase): MODY (ORPHA:552, frequent)
- GNAS (GNAS complex locus): Cushing syndrome due to bilateral macronodular adrenocortical disease (ORPHA:189427, frequent)
- GUK1 (guanylate kinase 1): mitochondrial DNA depletion syndrome-21 (OMIM:621071, 1/4)
- HFE (homeostatic iron regulator): hemochromatosis type 1 (OMIM:235200)
- HNF1A (HNF1 homeobox A): MODY (ORPHA:552, frequent)
- HNF1B (HNF1 homeobox B): renal cysts and diabetes syndrome (OMIM:137920, frequent)
- HNF4A (hepatocyte nuclear factor 4 alpha): MODY (ORPHA:552, frequent)
- IFT172 (intraflagellar transport 172): short-rib thoracic dysplasia 10 with or without polydactyly (OMIM:615630, occasional)
- INS (insulin): MODY (ORPHA:552, frequent)
- KCNJ11 (potassium inwardly rectifying channel subfamily J member 11): MODY (ORPHA:552, frequent)
- KDM1A (lysine demethylase 1A): Cushing syndrome due to bilateral macronodular adrenocortical disease (ORPHA:189427, frequent)
- KLF11 (KLF transcription factor 11): MODY (ORPHA:552, frequent)
- LMNA (lamin A/C): familial partial lipodystrophy, Dunnigan type (OMIM:151660, 2/2)
- LRP6 (LDL receptor related protein 6): coronary artery disease, autosomal dominant 2 (OMIM:610947)
- MLXIPL (MLX interacting protein like): Williams-Beuren syndrome (OMIM:194050)
- MTX2 (metaxin 2): mandibuloacral dysplasia progeroid syndrome (OMIM:619127, 1/7)
- NEUROD1 (neuronal differentiation 1): MODY (ORPHA:552, frequent)
- NSD1 (nuclear receptor binding SET domain protein 1): Sotos syndrome (OMIM:117550)
- NSMCE2 (NSE2 SUMO ligase component of SMC5/6 complex): Seckel syndrome 10 (OMIM:617253)
- PAX4 (paired box 4): MODY (ORPHA:552, frequent)
- PAX6 (paired box 6): aniridia 1 (OMIM:106210)
- PDX1 (pancreatic and duodenal homeobox 1): MODY (ORPHA:552, frequent)
- PIK3R1 (phosphoinositide-3-kinase regulatory subunit 1): SHORT syndrome (OMIM:269880)
- POLG (DNA polymerase gamma, catalytic subunit): Autosomal dominant progressive external ophthalmoplegia (ORPHA:254892, occasional)
- POLG2 (DNA polymerase gamma 2, accessory subunit): Autosomal dominant progressive external ophthalmoplegia (ORPHA:254892, occasional); progressive external ophthalmoplegia with mitochondrial DNA deletions, autosomal dominant 4 (OMIM:610131)
- RRM2B (ribonucleotide reductase regulatory TP53 inducible subunit M2B): Autosomal dominant progressive external ophthalmoplegia (ORPHA:254892, occasional)
- SIM1 (SIM bHLH transcription factor 1): Obesity due to SIM1 deficiency (ORPHA:369873, occasional)
- SLC12A3 (solute carrier family 12 member 3): Gitelman syndrome (ORPHA:358, occasional)
- SLC25A4 (solute carrier family 25 member 4): Autosomal dominant progressive external ophthalmoplegia (ORPHA:254892, occasional)
- SLC40A1 (solute carrier family 40 member 1): hemochromatosis type 4 (OMIM:606069)
- TRMT5 (tRNA methyltransferase 5): combined oxidative phosphorylation defect type 26 (OMIM:616539, 1/2)
- TWNK (twinkle mtDNA helicase): Autosomal dominant progressive external ophthalmoplegia (ORPHA:254892, occasional)
- USP8 (ubiquitin specific peptidase 8): ACTH-secreting pituitary adenoma (OMIM:219090)
- WFS1 (wolframin ER transmembrane glycoprotein): Wolfram-like syndrome (ORPHA:411590, frequent)
- WT1 (WT1 transcription factor): aniridia 1 (OMIM:106210)
- ZBTB20 (zinc finger and BTB domain containing 20): Primrose syndrome (OMIM:259050)
- ZMPSTE24 (zinc metallopeptidase STE24): mandibuloacral dysplasia with type B lipodystrophy (OMIM:608612)
